nephrotic syndrome type 17
Xenopus tropicalis, Alliance of Genome Resources disease annotations

A familial nephrotic syndrome that has material basis in by homozygous or compound heterozygous mutation in the NUP85 gene on chromosome 17q25.

Identifier: DOID:0080392
Synonyms: NPHS17; NUP85-RELATED CONDITION
Parent terms: is a autosomal recessive disease; is a familial nephrotic syndrome
Evidence codes: IEA electronic annotation

Associated genes (1):
- nup85 (nucleoporin 85kDa): implicated via orthology, IEA based on NUP85 (Hsa)
